Organism: Homo sapiens
Source: miEAA, miRTarBase mature

microRNAs (2):
hsa-miR-615-3p hsa-miR-92b-3p

microRNA set: PIN4
